Organism: Mus musculus
Source: Gene Ontology annotations
Aspect: molecular function
Evidence codes: IBA biological aspect of ancestor; IDA direct assay; IEA electronic annotation; IPI physical interaction; ISO sequence orthology; ISS sequence or structural similarity

Genes annotated directly (9):
- Pkp1 (plakophilin 1): enables, IEA; ISO
- Mlip (muscular LMNA-interacting protein): enables, IPI with Lmna PMID:26436652
- Narf (nuclear prelamin A recognition factor): enables, IBA; IEA; ISO
- Sun2 (Sad1 and UNC84 domain containing 2): enables, IEA; ISO
- Tmem201 (transmembrane protein 201): enables, IDA PMID:22349700
- Plcb1 (phospholipase C, beta 1): enables, IPI with Lmnb1 PMID:19028838
- Shmt1 (serine hydroxymethyltransferase 1 (soluble)): enables, ISS; IEA; ISO
- Bnip3l (BCL2/adenovirus E1B interacting protein 3-like): enables, IEA; ISO
- Sun1 (Sad1 and UNC84 domain containing 1): enables, IDA PMID:19933576

Genes annotated directly: enables, ISO; IEA (4):
- Dmd (dystrophin, muscular dystrophy)
- Ppp1cc (protein phosphatase 1 catalytic subunit gamma)
- Prnp (prion protein)
- Tor1aip1 (torsin A interacting protein 1)

Genes annotated directly: enables, ISO (5):
Akap8l, Hnrnpk, Ifi27, Ppp4c, Syne1

GO term: lamin binding
Binding to lamin; any of a group of intermediate-filament proteins that form the fibrous matrix on the inner surface of the nuclear envelope.
Identifier: GO:0005521
Parent terms: is a protein binding
